Organism: Homo sapiens
Source: Enrichr library PFOCR Pathways 2023
Set type: genes read from a pathway figure of a published paper
Resource: https://pfocr.wikipathways.org/

Genes (18):
CXCL10, MYD88, TLR4, CXCL11, CCL8, CXCL8, CD14, IRAK1, SIGIRR, IRAK4, TRAF6, TOLLIP, CXCL9, CXCL5, IRAK2, FOS, MAK, JUN

Gene set: PMC7752859 F15
Study: PMC7752859
